Relations of Homo sapiens BCL2A1 in MSigDB transcription factor motif sets, through Pathway Commons

BCL2A1 has its expression controlled by EGR2.